# mitochondrial outer membrane

Organism: Drosophila melanogaster
Source: Gene Ontology annotations
Aspect: cellular component
Evidence codes: EXP inferred from experiment; IBA biological aspect of ancestor; IDA direct assay; IEA electronic annotation; IMP mutant phenotype; ISS sequence or structural similarity; NAS non-traceable author statement; TAS traceable author statement

The outer, i.e. cytoplasm-facing, lipid bilayer of the mitochondrial envelope.

Genes annotated directly (43):
- Clbn (Caliban): located in, EXP PMID:33057338; IEA
- BNIP3 (BNIP3): is active in, IDA PMID:41576035; IBA; ISS PMID:37633267
- mino (minotaur): located in, IDA PMID:23788724
- Marf (Mitochondrial assembly regulatory factor): is active in, IBA | located in, IDA PMID:26214738; IEA
- CG46280 (uncharacterized protein): is active in, IDA PMID:38843396
- CG17991 (uncharacterized protein): is active in, IBA | located in, ISS
- Mtch (Mitochondrial carrier homolog 1): is active in, IDA PMID:41576035 | located in, NAS PMID:37759714; IEA
- CG34200 (uncharacterized protein): is active in, IDA PMID:36517509 | located in, NAS PMID:15304338; NAS PMID:36517509
- zuc (zucchini): is active in, IDA PMID:41576035; IBA | located in, IEA
- spoon (spoonbill): is active in, IDA PMID:21983075; IDA PMID:27053724; IDA PMID:30772175; IDA PMID:36858008
- fzo (fuzzy onions): is active in, IBA | located in, EXP PMID:9230308; IEA
- Miro (Mitochondrial Rho): is active in, IBA | located in, TAS; IEA; ISS
- whd (withered): is active in, TAS PMID:18521119 | located in, ISS
- CG30108 (uncharacterized protein): located in, IDA PMID:39680501
- CG34310 (uncharacterized protein): is active in, IDA PMID:41277184 | located in, ISS
- Baldspot (baldspot): located in, IDA PMID:26214738; IEA
- CG9393 (uncharacterized protein): located in, IDA PMID:16528381; IEA
- porin (porin): is active in, IDA PMID:36517509; IBA | located in, IEA
- tomboy40 (tomboy40): located in, NAS PMID:15304338; IEA
- vimar (visceral mesodermal armadillo-repeats): located in, TAS
- Miga (Mitoguardin): is active in, IMP PMID:36323251 | located in, IEA
- Pink1 (PTEN-induced putative kinase 1): is active in, IDA PMID:30772175 | located in, EXP PMID:18957282; IEA
- Tom70 (Translocase of outer membrane 70): is active in, IBA | located in, NAS PMID:15304338; NAS PMID:36517509; IEA
- Tom40 (Translocase of outer membrane 40): located in, NAS PMID:36517509; IEA
- CG5504 (uncharacterized protein): located in, EXP PMID:9585178; IEA
- tomboy20 (tomboy20): located in, NAS PMID:15304338; IEA
- mge (maggie): located in, NAS PMID:15304338; NAS PMID:36517509; IEA
- Slc25A46b (Solute carrier family 25 member 46b): is active in, IBA | located in, NAS PMID:37759714; IEA
- Cisd2 (CDGSH iron sulfur domain 2): is active in, IDA PMID:32444642; IBA
- CG10761 (uncharacterized protein): is active in, IBA | located in, ISS
- CG8004 (uncharacterized protein): is active in, ISS | located in, IEA
- Tspo (Translocator protein): is active in, IBA | located in, IDA PMID:24977274
- Tom7 (Translocase of outer membrane 7): is active in, IDA PMID:36517509 | located in, NAS PMID:15304338; NAS PMID:36517509; IEA
- Tom20 (Translocase of outer membrane 20): is active in, IDA PMID:36517509; NAS PMID:36517509 | located in, NAS PMID:36517509; IEA
- Rab32 (Rab32): is active in, IDA PMID:32444642
- CG32267 (uncharacterized protein): located in, NAS PMID:15304338; NAS PMID:36517509; IEA
- Slc25A46a (Solute carrier family 25 member 46a): is active in, IBA | located in, NAS PMID:37759714; IEA
- CG30109 (uncharacterized protein): located in, IDA PMID:39680501
- hid (head involution defective): is active in, IDA PMID:41576035
- cn (cinnabar): is active in, IBA | located in, ISS
- Agpat3 (1-Acylglycerol-3-phosphate O-acyltransferase 3): is active in, ISS
- rpr (reaper): located in, IDA PMID:17998202
- CG10920 (uncharacterized protein): located in, NAS PMID:37759714; IEA

Genes annotated directly: located in, ISS (12):
CG8298 Aldh-III Hex-A Acsl Cpr Nipsnap CG10383 CG4230 Hex-C spir CG17508 CG15403

Genes annotated directly: located in, IEA (9):
CG11498, Taz, Drp1, Hmt-1, Pgam5, CG4520, fwd, shps, Pgam5-2

Genes annotated directly: is active in, IBA | located in, ISS; IEA (6):
CG12511 CG16781 CG4701 CG5676 CG9855 nmd

Genes annotated directly: located in, ISS; IEA (9):
- CG1307 (uncharacterized protein)
- CG17327 (uncharacterized protein)
- CG33177 (uncharacterized protein)
- CG33178 (uncharacterized protein)
- CG7639 (uncharacterized protein)
- Mgstl (Microsomal glutathione S-transferase-like)
- Mul1 (Mitochondrial E3 ubiquitin protein ligase 1)
- Tango11 (Transport and Golgi organization 11)
- Usp30 (Ubiquitin specific protease 30)

Genes annotated directly: is active in, IBA (5):
- Debcl (Death executioner Bcl-2)
- Vps13 (Vacuolar protein sorting 13)
- Buffy (buffy)
- Gdap1 (Gdap1)
- Vps13D (Vacuolar protein sorting 13D)

Genes annotated directly: is active in, IBA | located in, IEA (4):
- Fis1 (Fission, mitochondrial 1)
- CG17139 (uncharacterized protein)
- Porin2 (Porin2)
- CG17140 (uncharacterized protein)

Complexes and other annotated entities (2):
- TOM40 mitochondrial outer membrane translocase complex: located in, NAS PMID:36517509
- TOM40 mitochondrial outer membrane translocase complex, testis-specific variant: located in, NAS PMID:15304338

Further genes annotated to more specific terms (11):
AGO3, armi, CG3434, CG5662, daed, Dpck, Gasz, Hex-t1, Hex-t2, larp, Tgt

Identifier: GO:0005741
Synonyms: mitochondrion outer membrane; outer mitochondrial membrane; outer mitochondrion membrane
Parent terms: is a mitochondrial membrane; is a organelle outer membrane
Child terms with annotated genes: extrinsic component of mitochondrial outer membrane (4); cytoplasmic side of mitochondrial outer membrane (11); outer mitochondrial membrane protein complex (14)
